Organism: Homo sapiens
Source: ChIP-Atlas target genes
Method: ChIP-seq peaks within 1 kb of the transcription start site, averaged over public experiments; at most 1,000 genes are listed

Genes ranked by mean peak score (1000):
GSN, PGK1, S100A2, GBA1, MTRNR2L2, PI16, SPATA12, EEIG1, FGF1, SH3BP4, TBL1X, YJU2B, MTRNR2L8, NEBL, MEF2C, DGLUCY, RFFL, TMX4, EEF1A1, SLC25A45, AVPI1, ZBTB38, EMP1, ATL1, MBNL1,
VGLL4, TAGLN2, NWD1, PACSIN2, SYTL2, PRR7, POLDIP3, NFE2L2, DYNLT4, BTBD19, HRH1, SSBP2, TRIB1, SPRED2, ZNF76, STK40, RXRA, RIN1, ITPK1, STAT1, KCNMA1, WDR74, ACSS1, BFSP1, GPSM3,
NDST1, STAT3, NME1-NME2, NME1, COQ8B, LMNA, MAPRE2, APP, DNAJB2, ERCC1, KRT80, MSANTD3, ARL4A, NBN, RABEP1, CLCF1, PAXBP1, MTF2, AXL, RNF43, GMFB, CHI3L2, LY6K, IFRD1, PKD1L2,
BCAR1, CREM, MAP2K3, MAP3K7CL, RTN4, ISG20, SNX16, LRRC37A3, KPNA4, SRXN1, NUF2, BHLHE40, NR4A1, NIBAN2, SUN1, PLEKHG4, ID1, SSBP1, RNF19A, SEPTIN9, GABARAPL1, HIBADH, TXNRD1, DRC8, ITGB1,
HDAC9, NCEH1, LTBP1, KMT5C, LATS2, TMEM9, GPR39, CCSER2, CCDC107, RASAL2, TTI2, RTF2, TYR, MINDY2, FGD4, MCC, CELSR3, AMOTL2, SLC67A1, PPP6R1, ZNF3, PRIM2, NFKBIA, RTKN, YTHDF2,
RPL27, POLR2J3, ANK3, ANKRD40, ECT2, CUEDC1, CCN2, MYADM, HNRNPD, SPAG9, DDX59, DUSP6, RFX1, DSTN, CNTRL, TEAD1, BICD1, CD55, ITPRIP, SMARCD2, MBNL2, ANKRD28, TBPL1, TMEM258, FEN1,
SLC3A2, CREB5, RRAS, NFIB, LIMS1, JMJD1C, CPSF4L, CAPN2, RFX3, ALDH7A1, TBL1XR1, ZNF341, GFOD1, SIRT4, PEX3, ADAT2, MAP1B, MED23, KLF4, CSRNP1, KAT6A, NPAS4, RGS3, PARP2, SMPD1,
HES1, PRKAG2, CCDC88A, NKIRAS1, SASH1, ABI2, SOX6, NDUFS7, ACOT7, RAD52, CLTC, MGAT5B, SDE2, EIF3C, LDHA, DST, PCNX4, GNAL, TOMM40, CD59, RNF145, MDM4, NUP107, CCDC7, H4C8,
OARD1, NAB1, HBP1, C2CD4D, ZCCHC4, VTA1, NMBR, LARP1, H4C12, LAMC1, SH2D5, LATS1, VIM, DPY19L4, VIRMA, PICALM, FAAP20, RBBP5, ETV3, RBM17, AKT3, SLC25A28, PDHB, USP9X, CDC73,
CNN3, CYP1B1, ZYX, SH3TC2, MRPL38, BIRC2, SEC14L1, NOTCH2NLC, TIMM50, SLC35E2A, PTPN14, EXD1, EHF, CHP1, TRAF3IP3, RAPGEF2, UTP3, COTL1, ABHD2, UCN2, SYNRG, SF3A3, RUBCNL, KDM3A, DENR,
BEST3, STX18, ATP5MC2, RCOR3, DCT, COXFA4, GTF2H2C, CREBL2, TLR6, NFAT5, FURIN, MAPK1IP1L, DRG2, APOLD1, CCDC59, YAP1, DDX5, DHX8, MICALL2, HMGB1, DSTYK, ANK2, TREX1, FAM227B, DTWD1,
ETV4, LYST, GTF2H2C_2, CDK2AP1, H4C15, H4C14, TRIB3, TMCC2, FKBP9, SLC60A2, CHD9, UQCC6, GALK2, ZCCHC3, KMT2A, CFAP410, SMIM14, BTBD3, RBPJ, JUND, UCHL5, RO60, NPC1, MDM2, PTPN1,
PLEC, RCAN1, FXYD3, ANKRD46, PPIP5K2, GIN1, ROCK2, MRPS31, CSTF1, AURKA, CEP63, ANAPC13, SRFBP1, MRPL44, PRDX1, USPL1, EIF2AK4, COPS2, LIMCH1, RHOBTB2, MAD1L1, GATAD2A, ACVR1, CLCN3, ATP2C1,
ASAP1, WDR11, RUVBL1, TRAPPC3, SLC7A11, COX20, GIPC1, ARNT, STX6, PPCDC, S100A16, PPP1R11, H3C6, SKIL, CD63, USP32, SLFN12, NDUFC2-KCTD14, NDUFC2, ALDOA, LRP6, PTPN21, TJP2, OSR2, KDM1A,
COPS7A, CHD1L, ZBTB45, FRA10AC1, ETS1, PEX2, ADGRG1, NAPA, FBXO11, PLK3, HPD, TNFRSF12A, PRKN, PACRG, ITPKC, FRG1, MTRF1, KANK2, EMP3, NNMT, FOXN2, SLC39A14, AKIRIN1, NPTN, DYNLT1,
ZC3H6, PTP4A1, CPS1, CHAMP1, SMAD3, SIK3, EIF2D, AHCYL1, WWTR1, GAPDH, GCLM, ITGB8, NR1D2, VPS35L, EIF3F, THUMPD3, NEDD4, MAST2, DCP1B, PNRC1, PCDH1, TRIP6, PRR4, NAA16, KANK1,
MTHFR, CLCN6, ULK4, ZNF24, ZNF608, SLC39A13, PSMD9, CAST, DAGLB, SIK2, GNAI2, ITGB3BP, EFCAB7, ABL2, BRD2, FNBP4, TACC2, ATAD2, NOTCH2NLA, CIPC, P2RX6, FAM3C, PDE4B, SRSF7, PRDM10,
MAN1C1, H4C11, PAFAH2, IRF2, KEAP1, ZSCAN9, TRIM2, MARCHF7, CBX3, IRF2BPL, ARL8B, SMAD7, DICER1, DHRS3, KANSL3, TMEM242, DYRK1A, PIP4P2, ANKRD1, MIDEAS, NDUFAF6, TRDMT1, SKIDA1, GTPBP2, KLF2,
PIKFYVE, BCAP29, SERTAD4, SGMS2, CFAP54, SMTN, ZNF609, ZSCAN30, KLHL21, CCPG1, PIERCE2, SYNC, PRKAB2, ADRM1, HERPUD2, ALG10, HNRNPA2B1, CLU, CTNNAL1, USP54, TANK, CTNNB1, CHD1, CCNL1, MITF,
SLC36A4, TRIP4, BBS5, PLEKHM3, LPIN2, PTK2, DHRS13, MET, USP25, TCF4, LPP, HSPE1-MOB4, HSPE1, HSPD1, B3GALNT2, PSMD8, LSM5, NDUFS3, KBTBD4, CDK4, USP3, CELF1, COMMD2, LOC389831, RASGRP3,
GTF2H2, ANKRD13D, C6orf89, PPOX, ACOX3, MOB4, GAS7, ASB6, THEM6, GLT8D2, SH3KBP1, GBE1, LIMA1, KLHL12, ARHGAP19, OLFM2, CIMIP2C, EIF3D, CFAP20, VPS26C, HEBP2, CCDC83, FAM86B1, HNRNPF, SLC33A1,
HCFC2, CTH, WTIP, IPO4, SLC24A1, INTS14, IST1, METTL15, KIF18A, CFLAR, SERPINB8, PCMT1, BTBD1, PHACTR4, MAD2L1BP, PTPRM, ZFAND5, STAM2, SPATC1L, SIRT1, TCTA, RHOA, OSMR, GSR, DDR2,
PSMF1, SPOP, MXRA7, BBS9, E2F6, HHIPL2, TMEM222, LNPEP, RHOJ, YTHDC1, BRWD1, RCOR1, ZNF497, TMCC1, MAGEF1, TCF12, SYNCRIP, SLC9B1, DR1, NT5DC3, CTNNA1, WIPI1, COL7A1, AFF4, ZNF410,
WASHC5, NSMCE2, ARHGAP18, DCLRE1B, AP4B1, ATG10, GFI1B, CORO1C, MPHOSPH10, MCEE, CEP120, PSORS1C1, MARCHF8, GAS2L3, RBIS, KIFC3, PNPLA8, SEC13, BCL2L13, EEF2K, MRGPRX3, PPP1R18, N4BP2, RBM25, ESCO1,
MSL2, CLASP2, KDELR2, RGPD2, RGPD1, SMC3, THAP1, ST7, TRMT44, GSTP1, TM4SF1, PLEKHG1, GPBP1, FNTA, ZNF292, SERTAD2, NOLC1, HIBCH, GARS1, TTC21B, NOTCH2, DDX1, TMEM44, HEXA, SLC11A2,
ABCB6, CEP135, STARD4, MFSD6, HSPA9, RDX, LMBRD1, FAM131B, CHIC2, BCL10, MT2A, ZFP64, DUSP1, DDI2, WDFY2, FAIM, ANAPC15, TSFM, POLI, ATIC, TBC1D9, EPB41L2, SCRIB, NAMPT, PAM,
B9D1, MRPS23, MXRA8, INKA2, DDX20, NBPF1, MAFF, GLRX2, DUSP16, ARID5B, MAP3K9, VASP, IGFN1, HLCS, EHBP1, KRTAP2-3, STAG1, PIK3R3, ZNF438, ZMYND8, STX16, GPRC5A, SLC25A32, DCAF13, TTC39C,
PDCL3, TBC1D19, KRT8, CNP, OSBPL1A, RTTN, IFT38, SPMIP8, CSNK1A1, MRPL1, SCARB1, BNIP3L, ARL6IP1, TUBB2A, DDAH1, ADAM17, MTIF2, COPS4, TNRC18, ABT1, ATF3, TIGD4, CCNG2, ARFIP1, FLOT1,
MLLT10, SPNS1, FOXJ3, CITED2, SLC25A36, STAT6, IFT56, RBM28, DYNLT2, ERMARD, IQCH, AAGAB, NCOA4, CDKL3, RIOK3, WBP1L, RPL24, TEN1, ACOX1, AQR, FAM228B, INTS12, GSTCD, SSX2IP, RSU1,
DENND6A, TAB1, IL4I1, ZFAND6, DYNC2H1, UBE2Q1, SPATA1, GNG5, GTF2H4, TBC1D13, PDCD1LG2, PHIP, KCTD11, CALD1, U2SURP, PCBP2, SMNDC1, PHOSPHO2, METTL9, CFAP210, ODAD1, NOCT, POLR3B, DDX18, ATG16L1,
CADM2, ETNK1, RABGGTA, EPC1, USP30, CHCHD5, RPS20, WDR25, WARS1, MMP8, CCZ1B, ZNF644, TPRA1, NFIA, RMND1, DCPH1, AMACR, TCEANC, ZNF384, NSUN6, ZNF165, SUGCT, MPLKIP, TNFRSF19, TLN2,
TATDN3, NSL1, OMA1, DAB1, MATCAP2, ZFP36L1, FZD1, KMT5A, TUBB4B, NBEAL1, GTF2IRD2B, SLC44A1, LPIN1, MTRF1L, TMEM170A, NCOA2, P4HTM, EFNA1, TMBIM1, SIK1B, SIK1, ERLIN2, NOTCH2NLB, TRIQK, UBQLN2,
SMG8, LPXN, NAGLU, DLG2, ZBTB20, SLC30A6, ATR, PDCD6IP, SDK1, INTS1, RPS7, C1QTNF3, SREBF2, DCAF10, LAMP1, ABCD3, DNAJB4, PPFIBP2, MRPS24, TBC1D1, GNPNAT1, HMGA2, PRNP, CPSF1, UBE2B,
SNRPE, ALAD, TOB2, CDK17, ZDHHC17, SECISBP2, GCNT2, AHI1, RNF141, ATF7IP, MITD1, NQO1, ZBTB2, PFKFB3, TNRC6B, SYNJ2, INTS4, WWC2, ATAD2B, ARHGEF10, USP15, ARL5B, EIF4E, C12orf57, ARF4,
TNPO1, REV3L, NSFL1C, TMEM212, CRABP2, FBXW7, JAK2, ENTPD5, CHURC1-FNTB, CHURC1, BBOF1, DENND3, SYDE2, ANKRD36, MMAA, BNIP1, MIER1, MAPK6, ECH1, RBMXL1, KYAT3, FAM8A1, SCAF8, NEURL2, MRPL3,
CTSA, CAPRIN2, HNRNPH1, POMP, CDC25B, NLGN1, C15orf61, WASHC2A, NUAK1, SLC50A1, PPIL3, NIF3L1, THRAP3, ACYP2, GNPDA1, TUT1, RASSF8, JRK, SNX25, DNAAF2, IBTK, LINC01638, KIF21A, DZIP3, CIP2A,
SF3B6, S100A4, MDC1, ITGB2, RNF7, KIFC1, ELF1, PRRC2B, TMPRSS7, CREB3, YARS1, RRP9, PARP3, OTUD7B, CCNI, SNRPB2, ATG2A, PDCD6, CUL4B, WDR36, FNIP1, PDP1, ZZZ3, CFAP418, CHMP7,
PDAP1, CZIB, BUD31, ZNF860, OSBPL10, PUM1, UBL7, LSM14B, CMSS1, POC1A, SH2B1, MATR3, FASTKD2, FANCC, ZNF331, PARP1, DYNLL2, DPH6, RELA, MLF2, HGSNAT, AFG3L2, TXNDC15, SLC25A26, GHR,
ARIH1, ZNF487, CSF1R, CCAR2, COPS7B, CNOT8, ANKRD36C, GABPB2, CAMTA1, DNMBP, MAP2K5, HAX1, RBFOX2, PLEKHG5, ARL2, WASHC2C, SNAPC3, IFT88, NUTM1, NOP10, AKAP13, S100PBP, TRAF4, UAP1, ARL14EP,
HEY1, H4C3, ZNF221, UBOX5, FASTKD5, EIF4A2, GPAM, SPPL2A, SCAND1, PURB, LAMTOR1, SH3D19, MRPS33, GATAD1, TMEM200B, CXADR, NRAS, RLF, KCTD20, TCAIM, SNAP47, SEMA3C, TMEM126A, ZNF484, SELENOH

Factor: SS18 (SS18 subunit of BAF chromatin remodeling complex)
